asthma; bronchial hyperreactivity
Homo sapiens, Harmonizome dataset GAD Gene-Disease Associations

disease cluster belonging to disease group immune (Genetic Association Database)

Set type: disease
Association: gene-disease associations curated from genetic association studies
Measurement: genetic association by data aggregation from genome-wide association and other genetic association studies

Genes (21):
IL9 GSTP1 CFLAR CCR5 CASP10 CD27 ADAM33 LTA SFRP1 IL2RB CASP8 ALOX15 CD14 IL7R TNF NOS2 GSTM1 CXCL12 NQO1 CCR2 IPO13
